Gene set: dorsal aorta development
Species: Danio rerio
Database: FishEnrichr library Phenotype GeneRIF
Set type: genes linked to the term through PubMed papers that mention both

Genes (11):
aqp8a.1, cdh5, flt4, irf8, kdrl, LOC101885606, pank2, rspo1, spi1b, vegfaa, wnt16
